Organism: Homo sapiens
Source: Enrichr library Rare Diseases AutoRIF Gene Lists
Set type: genes associated with a disease
Resource: https://amp.pharm.mssm.edu/geneshot/

Genes (301):
AARD, ABCC2, ABO, ACE, ACE2, ACR, ACVR1, ADAMTS13, ADM, AGA, AGO1, AGO3, AGPAT1, AKT1, ALDH18A1, ALMS1, AMH, ANKH, APC, APOE, APP, APRT, ARC, ARHGDIB, ARL13B,
ATP7A, ATP8B1, BAD, BCR, BMP4, BMPR1A, BOC, BRAF, BRCA2, BSND, C2, C3, C6, CA2, CACNA1A, CACNA1C, CAD, CASP3, CBS, CCL4, CCL5, CCNA2, CCS, CD19, CD34,
CD4, CD46, CD80, CD83, CD86, CDA, CDC73, CDH1, CDKN1A, CDKN1C, CDR1, CDR2, CDT1, CELF1, CELF3, CFH, CFI, CFP, CHAT, CHD7, CHIA, CHN1, CIC, CLC, CLEC4M,
CMKLR1, CNR2, COIL, COL11A2, COL1A1, COL1A2, COL3A1, COL4A3, COL4A4, COL4A5, COL5A1, COPA, CPE, CPM, CRP, CTH, CXCL10, CXCR4, CYP11A1, CYP19A1, CYP1A2, CYP3A4, CYP3A5, DLX5, DLX6,
DMD, DPP6, DPYSL5, EFTUD2, ELAVL4, EPO, EXT1, F2, F8, FAP, FAS, FBN1, FES, FGF8, FGFR3, FH, FKBP14, FLNA, FMR1, FUS, FZD4, GABARAP, GALE, GAN, GAS1,
GIP, GJB2, GJB6, GLI1, GPI, GRK2, GSTA1, GSTM1, GSTT1, HDAC1, HIP1, HLA-B, HNRNPK, HOXA1, HP, HPD, HPRT1, HRAS, IGF1R, IGF2, IHH, IKBKG, IL10, INSR, ITCH,
JAG1, JAK2, KCNQ1, KDM1A, KIF11, KIF21A, KIF27, KIF7, KISS1, KISS1R, KIT, KMT2D, KRAS, LAMP1, LAMP2, LBR, LDLR, LEFTY1, LEFTY2, LEP, LEPR, LMNA, LOXL1, LRP5, LRRC4C,
MAG, MAL, MARCO, MC3R, MC4R, MECP2, MEF2C, MIA, MITF, MLH1, MOK, MPI, MSH2, MSH6, MSX1, MSX2, NAPA, NAV1, NDP, NDUFAF6, NF1, NFKBIA, NMS, NNT, NODAL,
NOTCH2, NOVA1, NRAS, NUMB, ORAI1, ORAI2, ORAI3, ORC1, ORC4, OSCAR, PAH, PALM, PCNA, PDCD1, PELO, PI3, PITX2, PLOD1, PMS1, PMS2, POLE, POLG, POLI, POMC, POMP,
POR, PPARGC1B, PPCS, PREP, PRKAG2, PRKN, PTCH1, PTEN, PTER, PTMS, PTS, RAB23, RAD21, RBMS3, RET, RHO, RIOX2, RUNX2, RUNX3, SALL4, SAP18, SARS1, SCD, SCN5A, SEMA6A,
SGSH, SHBG, SHH, SKIC3, SLC26A4, SLC2A10, SLC5A2, SMAD2, SMAD3, SMO, SMURF1, SOD1, SRI, SRL, SRRM4, SSB, SST, STAR, STAT1, STIM1, STIM2, STK11, TAF15, TAFAZZIN, TF,
TG, TGFB2, TGFB3, TGFBR1, TGFBR2, TIA1, TLCD5, TLE5, TLR2, TLR4, TNF, TOX, TP53, TRPS1, TTC7A, TUBB3, UBC, UGT1A1, USH1C, VHL, VIP, VIT, VPS13A, WFS1, WT1,
YY1

Gene set: Nova syndrome
